# KRTAP10-2

Organism: Homo sapiens
Source: miEAA, miRTarBase mature

microRNAs (1):
- hsa-miR-335-5p
